GO term: regulation of dendritic cell differentiation
Species: Gallus gallus
Database: Gene Ontology annotations
Description: Any process that modulates the frequency, rate or extent of dendritic cell differentiation.
Identifier: GO:2001198
Parent terms: is a regulation of leukocyte differentiation
Regulates: regulates dendritic cell differentiation
Aspect: biological process
Evidence codes: IEA electronic annotation

Genes annotated directly (1):
- CEBPB (CCAAT/enhancer binding protein beta): involved in, IEA
